maternal process involved in female pregnancy
Homo sapiens, Gene Ontology annotations

A reproductive process occurring in the mother that allows an embryo or fetus to develop within it.

Identifier: GO:0060135
Parent terms: is a multicellular organismal reproductive process; part of female pregnancy
Child terms with annotated genes: maternal placenta development (19)
Aspect: biological process
Evidence codes: IDA direct assay; IEA electronic annotation; NAS non-traceable author statement

Genes annotated directly (3):
- APOL2 (apolipoprotein L2): involved in, NAS PMID:11374903
- HAVCR2 (hepatitis A virus cellular receptor 2): involved in, IDA (occurs in decidual natural killer cell, human) PMID:25578313; IEA
- LGALS9 (galectin 9): involved in, IDA (occurs in trophoblast cell) PMID:25578313

Genes annotated directly: involved in, IEA (10):
ACE2, ADCY7, AGRP, ANGPT2, DSG1, IHH, KLF1, NPFF, PTGFR, RGS2

Further genes annotated to more specific terms (19):
- BSG (basigin (Ok blood group))
- DCAF13 (DDB1 and CUL4 associated factor 13)
- GHRL (ghrelin and obestatin prepropeptide)
- GHSR (growth hormone secretagogue receptor)
- NDP (norrin cystine knot growth factor NDP)
- NDRG3 (NDRG family member 3)
- PARP1 (poly(ADP-ribose) polymerase 1)
- PARP2 (poly(ADP-ribose) polymerase 2)
- PPARD (peroxisome proliferator activated receptor delta)
- PRNP (prion protein (Kanno blood group))
- PTN (pleiotrophin)
- SPP1 (secreted phosphoprotein 1)
- STC1 (stanniocalcin 1)
- STC2 (stanniocalcin 2)
- STOX2 (storkhead box 2)
- TCF23 (transcription factor 23)
- TMED2 (transmembrane p24 trafficking protein 2)
- TPPP3 (tubulin polymerization promoting protein family member 3)
- VDR (vitamin D receptor)
